ZNF570 (zinc finger protein 570)
Homo sapiens, ChEA3 tissue library, urinary

Content: genes co-expressed with the factor in samples of this tissue

Co-expressed genes (300):
ZNF566, ZNF568, ZNF829, ZNF546, ZNF793, SCAI, THAP6, AP4S1, ZNF268, ZNF8, ZNF382, ZBTB8B, MTO1, ZNF230, MTPAP, ZNF70, ZNF891, ZNF674, ZNF234, ZNF283, AGO3, ASB18, FAM221A, FAM227A, SLC19A4P,
FAAP24, ZNF383, ZNF714, ZNF557, RBM28, P2RX5-TAX1BP3, FRRS1L, FSD2, GPALPP1, DNAL1, MPLKIP, TCEANC2, ZNF345, ZNF431, ZBTB8A, USP8, ZNF765, RP11-111M22.2, ZNF620, ZNF483, ZBTB25, GOSR1, RPAIN, HINFP, LINC02210,
ZNF549, PTGES3L, XPNPEP3, ZNF567, PABIR3, TRAPPC2, CTD-2026D20.3, LRIG2, TLCD2, GPR82, TAF8, PAAF1, DNAJC24, RAD51D, ATP6V0A2, EFCAB11, ZNF726, MORN3, FLJ42102, FBXO48, OPRD1, ADGRD2, CEP43, SLC60A2, TMEM67,
BCAS4, BEND2, CTD-3006G17.2, OR7D2, ZNF490, FERRY3, RPS6KA5, LRRD1, ZNF26, A1BG, RP11-226E21.4, CA6, C3orf62, ZNF397, ARL17B, ZNF264, MPV17L, LETM2, SCAND2P, CIBAR1P2, ZNF273, MAPKAPK5, DRAXIN, ZNF599, HAMP,
NKAP, TCF23, C5AR2, SLC26A8, GK5, RBM22P2, PIGL, DNAAF1, ZNF774, C2orf81, ODCP, CFAP107, CRX, CASP16P, RP11-586D19.1, NSRP1, ZNF843, CCDC27, C1orf167, NEK5, MS4A10, NLRP12, IARS2P1, ORC6, ZNF844,
RP11-286N22.8, ZNF169, IZUMO2, TSLIG3C, RP1-217P22.2, FCAR, KCTD19, DFFB, RP11-270M14.1, ZNF492, CEACAM8, CSF2RA, ZNF548, ABHD1, ZFP14, RP11-1016B18.1, C17orf75, TMEM266, PSMG4, ZNF713, MITD1, CHST12, KIN, MPIG6B, LYRM7,
GTF2IP11, TOR1AIP2, ZNF716, SAG, CTRC, KIR3DX1, ZNF556, NCBP3, WDR31, HAUS3, TYW5, DZANK1, DAND5, SVOP, RP11-77H9.1, TMEM236, LRCH3, MED17, TRIM72, ZNF766, UBXN2A, KCNA7, AMD1P4, ZCCHC8, PDE12,
AP006285.1, AP006285.2, CTD-2206N4.4, SSTR2, AC105339.1, SPN, ZNF506, AC016712.1, CTD-2521M24.4, PAPOLG, ETF1P2, GABPB2, MRPS17P1, VPS53, TMEM68, IFT20, STKLD1, IL12RB1, ZNF605, CHST6, OR51E2, ZNF677, IRGQ, AL354828.1, ORC4,
NRDE2, GFI1B, BRDT, PMCHL1, PCDHA9, RP11-44F14.1, PCBD2, SLC13A5, ZKSCAN3, ZC3H14, TAS2R4, ZNF225, SLC35A3, TCEANC, MOGAT3, RPS6P20, NME6, UQCRHL, CEP76, METTL6, SLC25A16, RP11-58E21.1, ZNF445, DRC8, SLC24A4,
CYP1A2, RP11-307A17.2, SAR1B, ZNF470, ZNF835, SPP2, RP3-499B10.3, ZNF430, MYCBPAP, TMEM170A, CA5A, PRR27, THAP5, HMGB1P8, CEP41, STMND1, OTUD6A, MTND1P10, TERB1, DPH6, SPATA31C1, RP11-820K3.3, BMPR1A, DUSP28, ECT2L,
GRM6, FBXL20, PSTK, DNAJC5B, C12orf43, TM2D3, CIMIP5, TMEM239, ZNHIT3, RP11-386I23.1, PRAM1, GTF2H2, CTCFL, HNRNPA1P54, TRMT10B, LYRM4, COX18, IHO1, SCO1, GMEB1, RP1-34L19.1, HOATZ, SLC5A5, GTF2IRD2, TSPAN31,
GFOD2, MTND2P12, EIF4E, CCDC38, ZNF639, LRTOMT, AL360294.1, CNKSR3, RP11-809N15.3, TBC1D27P, ZC3H12D, RASGRP3, AACS, AC111200.2, SLC25A45, ZNF329, SV2C, YWHAQP5, ZNF814, PCDHB1, RP11-570L14.1, INPP5B, RP11-266L9.1, CEP97, PTBP2
